L-glutamine:D-fructose-6-phosphate transaminase (isomerizing) activity
Gallus gallus, Gene Ontology annotations

Catalysis of the reaction: D-fructose 6-phosphate + L-glutamine = D-glucosamine 6-phosphate + L-glutamate.

Identifier: GO:0004360
Synonyms: glucosamine-6-phosphate isomerase (glutamine-forming) activity; glutamine-fructose-6-phosphate transaminase (isomerizing) activity
Parent terms: is a amino acid transaminase activity
Aspect: molecular function
Evidence codes: IBA biological aspect of ancestor; IEA electronic annotation

Genes annotated directly (2):
- GFPT2 (glutamine-fructose-6-phosphate transaminase 2): enables, IEA
- GFPT1 (glutamine--fructose-6-phosphate transaminase 1): enables, IEA; IBA
